GO term: RNA polymerase I core factor complex
Species: Macaca mulatta
Database: Gene Ontology annotations
Description: A RNA polymerase I-specific transcription factor complex that is required for the transcription of rDNA by RNA polymerase I. In yeast the complex consists of Rrn6p, Rrn7p, and Rrn11p.
Identifier: GO:0070860
Parent terms: is a RNA polymerase I transcription regulator complex
Aspect: cellular component
Evidence codes: IBA biological aspect of ancestor; IEA electronic annotation

Genes annotated directly (2):
- TAF1C (TATA-box binding protein associated factor, RNA polymerase I subunit C): part of, IEA
- TAF1B (TATA-box binding protein associated factor, RNA polymerase I subunit B): part of, IBA; IEA
